Organism: Danio rerio
Source: Alliance of Genome Resources disease annotations
Evidence codes: IEA electronic annotation

Associated genes (2):
- grin1a (glutamate ionotropic receptor NMDA type subunit 1a): implicated via orthology, IEA based on GRIN1 (Hsa)
- grin1b (glutamate ionotropic receptor NMDA type subunit 1b): implicated via orthology, IEA based on GRIN1 (Hsa)

Disease: autosomal recessive neurodevelopmental disorder with or without hyperkinetic movements and seizures
An autosomal recessive intellectual developmental disorder characterized by severely delayed psychomotor development, severely impaired intellectual development, and involuntary movements, including stereotypic movements, spasticity, and dystonia that has material basis in homozygous mutation in the GRIN1 gene on chromosome 9q34.
Identifier: DOID:0070739
Synonyms: autosomal recessive neurodevelopmental disorder with or without hyperkinetic movements and seizures; NDHMSR; Neurodevelopmental Disorder with or without Hyperkinetic Movements and Seizures, Autosomal Recessive
Parent terms: is a autosomal recessive intellectual developmental disorder
